Gene list: protein kinase a catalytic subunit binding
Species: Homo sapiens
Database: Harmonizome dataset GO Molecular Function Annotations
Description: Interacting selectively and non-covalently with one or both of the catalytic subunits of protein kinase A. (Gene Ontology, GO_0034236)
Link: http://amigo.geneontology.org/amigo/term/GO:0034236
Set type: molecular function
Association: gene-molecular function associations from curated gene annotations
Measurement: association by literature curation

Genes (12):
GSK3A, GSK3B, KCNQ1, PJA2, PKIA, PRKAR1A, PRKAR1B, PRKAR2A, PRKAR2B, RAB13, RYR2, SOX9
